inositol biosynthetic process (GO:0006021)
Drosophila melanogaster, FlyEnrichr library GO Biological Process GeneRIF Predicted zscore

Set type: genes predicted for the term from their co-expression with genes already linked to it

Genes (62):
Ada2a babo Bruce CG3632 CG42637 Chc cher chico Csk Dark DCP2 Dhc64C dia DIP2 disp Dys EcR enok Ephrin gig Gprk2 Hip14 Kdm2 klar kug
l(2)gd1 Lrrk mbc mib1 mop mys Nipped-A par-1 Pcf11 PlexA PlexB Polr2A Ptp10D Ptp4E puc RasGAP1 RhoGEF2 Rme-8 Rok scrib shn Sik3 sl Slik spg
Src42A Stat92E Su(dx) tefu Ten-m Tnks mTor trio tud unc-5 wnd zfh2
